# hsa-miR-4796-3p

Organism: Homo sapiens
Source: Harmonizome dataset TargetScan Predicted Conserved microRNA Targets
Set type: microRNA
Association: target gene-microRNA associations predicted using conserved miRNA seed sequences
Measurement: association by computational motif search

Genes (642):
BECN1, WDR36, MYF5, TSC22D2, GARS1, RYBP, CBLN4, SMURF1, SLC39A9, ANKIB1, ACTR1A, ACIN1, C6orf62, RNF13, LAMP3, OTUD3, EAF1, UVRAG, FZD7, DENND6A, PTBP1, PDGFRA, VEZF1, TET3, FNDC5,
GMNC, BMP2, B3GNT1, PURA, MEA1, SEZ6L, OTUD1, SLC11A2, IL17RD, BCL2L11, C3orf38, SHISA6, HCN4, ROCK2, POLR3G, NCKAP1, SLC30A5, OCLN, YES1, PHAF1, PLK3, ZNF800, PPP2CA, SYT7, CAND1,
PLXND1, ESRRG, MGAT2, NCOA1, TMEM87A, FGF12, ERLEC1, MAML3, CCDC43, ABCA1, TMEM123, NUCKS1, TSC22D3, FGB, RLIM, UQCRB, BMP6, AMOT, CELF2, MTSS2, CEP63, DIPK1A, TNRC6A, SERTAD2, PPP2R2A,
FANK1, DDX5, CSTPP1, ICE1, SNX30, SDC2, ZC3H6, SGIP1, ZNF276, BET1, ARID4A, USP54, PRDM2, TFB1M, E2F5, TMEM245, PRUNE2, MIPOL1, PCGF2, PDIA3, KCNIP4, TET2, FBXL2, NAA25, ADGRB2,
PTPDC1, NAALADL2, BLID, FBN1, ISL1, FLRT2, ZNF667, LIMK1, RETREG3, CORIN, TJP1, MYCN, TIA1, SYNPO2, ATP2B3, ANKRD34A, HMGA2, RBM15B, ZNFX1, MYOD1, PPP1R9B, LAMA3, EGR3, LPCAT3, CTBP2,
CCDC120, SMARCD2, NTRK3, AGFG1, AKAP6, CHML, UBE2J1, RFC1, ROR2, ZNF512, SEMA4B, APPL1, DDHD1, FGD4, RIMS2, STRIP2, PRDM16, COPG2, CDH24, ABCE1, OTUD4, TPM3, FBXL3, BTG3, DHX35,
FJX1, HOMEZ, IRX3, ISM2, MPDZ, FAM107B, RAB11FIP5, SLC35F1, STK25, SEZ6, IGSF3, PKD2, OSBPL6, CCL1, GRIN3A, SLC24A2, LMAN1, SEC61A2, HSPA8, ERBB2, DENND5B, USF3, ZC3H7B, CHIC1, MARS1,
FBXO48, PAPOLG, MASTL, SSH2, TGFBR2, SEMA7A, ATP1B2, PABPC1L2B, CBX2, TAOK3, CEP97, DYRK2, MED17, DUSP2, ZFYVE9, UNC80, CTDSPL2, SLAIN2, SGTB, MIR1915HG, EPHA4, ARMC8, DDIAS, ATG16L1, PBX3,
PLEKHA3, JPT1, UBTF, PRKAR2A, NPAT, SBNO1, PFKP, ZFHX3, REM2, PTPN4, TENM4, IRF9, EZH1, NAGK, FZD3, GPR137B, NEDD4L, TRAPPC14, RGMB, NKIRAS1, RSRP1, ZNF148, OSER1, PRRG1, TRIOBP,
ZBTB18, FRMD6, ANKRD9, UBE2E2, ARL1, AHNAK, BTBD10, TRIM36, ILDR1, DOCK4, CHRM2, ARHGAP26, PPP1R3B, FYCO1, ADGRD1, VSX1, TRIP11, MTMR2, TMOD2, GPBP1, MFAP3L, CDC37L1, ENPP5, ZC2HC1C, ATP1A2,
DERL2, SLF2, RGMA, RIMBP2, CD69, TP73, CRY2, MKNK2, ANO6, UNK, PCBP2, ATL3, UBE2G1, MIMS1, MFN2, SACS, FAM13C, EMSY, NUP35, HBP1, GNAI3, MBD5, CCNG2, ACER2, CDC25A,
TBC1D9, NHS, HIC2, FBXO21, TMEM64, ZFYVE26, KIF23, PPP3R1, IFFO2, FAM117B, PTGR3, CALD1, RPS6KA3, RASL11B, MAP3K2, CEP120, NBEAL1, MED13L, FBXL5, SSTR1, RASD1, PEX5L, ITGB8, CACNA1E, CROT,
ARHGEF10, TAOK2, MED12L, BAMBI, OXR1, MAP3K5, GUCY1A1, LRCH1, ST6GALNAC3, ANKRD52, SLC22A23, EGLN3, VANGL1, CMTR2, RRM2, COX7A2L, AKAP11, ZFPM2, TNKS2, GNB5, MYCBP, MARCHF6, APOLD1, PURB, U2SURP,
EFCAB14, ATXN7L1, SLC36A1, MBTPS1, RORA, ST8SIA2, MINK1, SAMD12, ETV1, C2CD2, PTPN3, ACVR1B, F3, RARB, SLC16A6, TRIM3, AMPD3, LITAF, EGLN1, FAM219B, MGLL, APCDD1, FGD5, MRTFB, ABHD5,
TRIP10, PAX2, DRD1, AP3D1, LIMA1, BRMS1L, SLC2A4, PRDM12, PHLPP2, KPNA3, ZFAND4, SIK1, NIBAN1, ELAVL2, OSR1, WDR37, CD274, RHOC, PRR14L, MBD2, DLGAP2, MCL1, VASP, RETREG2, TMX3,
VCL, CITED4, NRIP3, TANC1, NSL1, VASH2, AP2B1, ZEB2, MARCHF8, GAREM1, USP24, HLF, GXYLT1, TRAPPC10, MYLIP, PHACTR2, PDE7B, RAP2C, TTC39C, MMP24, ZFY, TRPV6, SNX8, ZBTB9, NTN4,
CDC40, SLC33A1, GPR137C, WFS1, TXNIP, HSPB6, ZBTB33, ITPRIPL2, UBE2QL1, ST6GALNAC6, PKD1, ATXN1, FAM168A, SYTL4, NKX2-2, ADAM9, ZNF2, REST, CDC23, NANOS1, KLHL28, CTSA, API5, OSM, CXCL8,
ADAMTS5, SLC16A9, SRPK2, WIPI2, PTGDR, HEG1, CCND1, TP53INP1, TPPP, ARSJ, FURIN, PTK2B, FAT4, ST8SIA1, EXOC5, MIDN, FZD4, SETD6, STK38, IPMK, FSTL4, ANKRD13C, MAPRE3, NIBAN2, KLF11,
ZNF280B, PAFAH2, EGR2, DLC1, CORO2B, RAPH1, FAM13A, RORC, NCOA3, CAMTA1, ULK1, DHDDS, SLC17A7, ATG2B, CAPN15, UGDH, OSBPL5, TNFAIP3, CC2D1A, KIAA1671, IQSEC2, SQSTM1, APBB2, GRAMD1A, CAMK2N2,
ZNF512B, TUSC2, TMEM25, ARHGEF18, BHLHE41, GIGYF1, USP6, BMPR2, MAPK1, SPOPL, ERC1, LDLRAP1, TNRC6B, RPS6KA4, WNK1, SLC7A14, CCSER2, ZBTB4, CRK, TMEM167A, SRCIN1, STK11, TMBIM6, FOXJ2, ATG14,
PPP2R3A, NHLRC3, ATRX, FOXJ3, MICOS10-NBL1, NBL1, MYT1L, TRPC5, ORMDL3, SNX16, RNF2, CCDC71L, DIP2C, IRAG1, ATXN1L, USP32, RBM12B, PITPNM3, RCOR1, SNRK, EIF4H, MYCL, SGPL1, ZDHHC1, LRP8,
TBC1D17, TGFBR3, SPRED1, RASSF3, UBE3C, IL6ST, ELOA, AGFG2, CYB561D1, TMEM127, DPYSL5, RBL2, IKZF4, SFXN5, FBXO28, EEIG1, RNF4, RIMKLA, AEBP2, DENND11, ITGA4, CREBRF, DNAJC27, LRATD2, LIN28A,
RAB5B, ABCG4, ZIC1, TBC1D20, ZFP91, GABBR2, KDM2A, ATG7, MLLT6, CNGB3, SH3PXD2A, PLXNA1, DSTYK, CSRNP3, PITX1, ZBTB7A, TENT5C, VAPA, FEM1C, CRTC3, NFAT5, IQSEC1, XIAP, OSTM1, MTF1,
MIER2, TIMP3, KPNA4, AFF4, NAPEPLD, ERBB4, ANKRD33B, CREB5, PDK3, HOOK3, RAPGEF1, PAFAH1B1, CNOT6L, PPARD, PPM1A, MAP3K13, YOD1, USP46, LUZP1, SLC30A7, PDLIM5, MYO5B, SIRPA, DIP2B, ZBTB47,
TADA2B, ZBTB8A, DNAL1, PCMTD1, AFG2A, KCNK10, BNC2, TANC2, RAB11FIP1, ATP11A, SLC48A1, KCNJ10, LYPD6, TMEM135, PLXNA2, MIER3, C3orf70, MKLN1, FRS2, AAK1, BCL11B, LIF, REPS2, SLC5A3, AKAP13,
MCF2L, ZMAT3, SLC39A14, NACC2, GDF11, THRB, KIAA0232, IGF2BP1, XYLT1, TTPAL, ARHGAP35, WNK3, TMEM178B, CCDC50, RBSN, HDAC4, ABHD2

Link: http://www.targetscan.org/cgi-bin/targetscan/vert_70/targetscan.cgi?mirg=hsa-miR-4796-3p
